Gene set: csf2
Species: Homo sapiens
Database: Harmonizome dataset GeneRIF Biological Term Annotations
Description: colony stimulating factor 2 (granulocyte-macrophage). The protein encoded by this gene is a cytokine that controls the production, differentiation, and function of granulocytes and macrophages. The active form of the protein is found extracellularly as a homodimer. This gene has been localized to a cluster of related genes at chromosome region 5q31, which is known to be associated with interstitial deletions in the 5q- syndrome and acute myelogenous leukemia. Other genes in the cluster include those encoding interleukins 4, 5, and 13. [provided by RefSeq, Jul 2008] (NCBI Entrez Gene Database, 1437)
Set type: biological term
Association: gene-biological term associations from literature-supported statements describing functions of genes
Measurement: association by literature curation

Genes (6):
- CSF1 (colony stimulating factor 1)
- CSF2 (colony stimulating factor 2)
- CSF3 (colony stimulating factor 3)
- MMP14 (matrix metallopeptidase 14)
- PTGS2 (prostaglandin-endoperoxide synthase 2)
- STAT5A (signal transducer and activator of transcription 5A)
